GO term: iron-sulfur cluster assembly
Organism: Escherichia coli K-12
Source: Gene Ontology annotations
Aspect: biological process
Evidence codes: IBA biological aspect of ancestor; IDA direct assay; IEA electronic annotation; IGI genetic interaction; IMP mutant phenotype; IPI physical interaction; NAS non-traceable author statement
The incorporation of iron and exogenous sulfur into a metallo-sulfur cluster.
Identifier: GO:0016226
Synonyms: iron-sulphur cluster assembly
Parent terms: is a metallo-sulfur cluster assembly
Child terms with annotated genes: iron incorporation into metallo-sulfur cluster (1); [2Fe-2S] cluster assembly (2)

Genes annotated directly (23):
- tusA (sulfur transfer protein TusA): involved in, IMP PMID:38916309
- bolA (DNA-binding transcriptional dual regulator BolA): involved in, NAS PMID:27951647
- sufC (Fe-S cluster scaffold complex subunit SufC): acts upstream of or within, IMP PMID:20857974 | involved in, NAS PMID:20857974; IBA
- erpA: acts upstream of or within, IDA PMID:17698959 | involved in, IEA; IBA
- sufA: acts upstream of or within, IMP PMID:19478995 | involved in, IEA; IBA
- iscX (accessory): acts upstream of or within, IGI with cyaY PMID:25430730 | involved in, IEA
- mrp (P-loop NTPase family protein Mrp): involved in, IEA; IBA
- csdA (cysteine sulfinate desulfinase): involved in, IEA
- ibaG (acid stress protein IbaG): involved in, NAS PMID:27951647
- sufE (sulfur carrier protein SufE): involved in, IEA
- grxD (glutaredoxin 4): involved in, NAS PMID:19505088; NAS PMID:27951647; IDA PMID:38944118
- iscS (cysteine desulfurase IscS): acts upstream of or within, IMP PMID:10393315 | involved in, NAS PMID:20404999; IEA
- iscU (scaffold protein for): involved in, IDA PMID:15964837; NAS PMID:20404999; IEA
- cysM (cysteine synthase B): acts upstream of or within, IDA PMID:8663055
- cyaY (frataxin CyaY): acts upstream of or within, IDA PMID:16603772; IMP PMID:25430730 | involved in, IEA; IBA
- hscA: involved in, IEA
- nfuA: acts upstream of or within, IDA PMID:18339628 | involved in, IEA
- sufB (Fe-S cluster scaffold complex subunit SufB): acts upstream of or within, IMP PMID:12089140; IMP PMID:26472926 | involved in, NAS PMID:20857974; IEA; IBA
- sufD (Fe-S cluster scaffold complex subunit SufD): acts upstream of or within, IDA PMID:20857974; IMP PMID:26472926 | involved in, NAS PMID:20857974; IEA; IBA
- iscA: acts upstream of or within, IMP PMID:10544286 | involved in, IDA PMID:11319236; IEA; IBA
- fdx (reduced ferredoxin): acts upstream of or within, IMP PMID:11432781; IPI with iscS PMID:23682711
- fpr (flavodoxin/ferredoxin-NADP(+) reductase): acts upstream of or within, IDA PMID:25688831
- sufS (L-cysteine desulfurase): acts upstream of or within, IDA PMID:12686149

Complexes and other annotated entities (6):
- bolA-grxD iron-sulfur cluster assembly complex: involved in, NAS PMID:27951647
- GRXD iron-sulfur cluster assembly homodimer complex: involved in, NAS PMID:19505088
- ibaG-grxD iron-sulfur cluster assembly complex: involved in, NAS PMID:27951647
- IscA complex: involved in, IDA PMID:11319236
- iscS-iscU iron-sulfur cluster assembly complex: involved in, NAS PMID:20404999
- sufBCD complex: involved in, NAS PMID:20857974

Further genes annotated to more specific terms (2):
hscB, ytfE
